TT
Homo sapiens, Harmonizome dataset CCLE Cell Line Gene CNV Profiles

Set type: cell line
Association: gene-cell line associations by copy number variation of gene across cell lines
Measurement: copy number variation by microarray

High copy number (1423):
LYPD1, MIR663B, FAM168B, MED15P9, LINC01120, CCDC74B, MZT2A, ANKRD30BL, LINC03124, CDRT15P3, RORA, MYL12B, MYL12A, CCDC74A, DLGAP1-AS1, YY1P2, PLEKHB2, MYOM1, RAB6D, NXPH2, SPOPL, FMNL3, TUBA3D, LOC150776, CFC1,
CYP4F30P, MIR4784, TGIF1, DLGAP1, LINC00879, DLGAP1-AS5, DLGAP1-AS3, NSUN3, DHFR2, IL1RAPL1, LOC401010, CXCR4, DARS1, GPR148, ARHGEF4, AMER3, MAP3K7, LRFN5, POTEE, LOC440910, NCKAP5, MIR4437, TUBA3E, MZT2B, SMPD4,
FAR2P2, IMP4, VMA22, PTPN18, STX19, CASQ2, VANGL1, NHLH2, NGF, TSHB, TSPAN2, MAGI3, HNMT, OR5D16, POTEF, RAB6C, RAB6C-AS1, LOC389033, CALCRL, PHTF1, TFAP2B, TFAP2D, PDE1A, NEUROD1, PPP1R1C,
ITGA4, ITPRID2, OR8J3, OR8K5, OR8H3, OR5AS1, OR5F1, OR7E5P, OR10AG1, OR5I1, TRIM51, OR5W2, ALG10B, RAB3GAP1, MAP3K19, ACMSD, CCNT2, CCNT2-AS1, HCRTR2, HMGCLL1, NOTCH2, ADAM30, EMBP1, COL21A1, BAG2,
RAB23, BEND6, KIAA1586, ZNF451, H2BP1, FCGR1BP, RUMY2, OLFML3, ARL13B, NCKAP1, OR8H2, OR8I2, ERCC3, HS6ST1, CYP27C1, MAP3K2, IWS1, PROC, MIR4783, LIMS2, GPR17, MYO7B, AMMECR1L, SAP130, POLR2D,
SFT2D3, WDR33, CNTNAP5, DST, LINC00645, CWC22, DNAJC10, FRZB, GYPC, DUSP19, NUP35, PGK2, CRISP3, CRISP2, DEFB112, DEFB113, DEFB110, RHAG, DEFB114, LOC653513, PFN1P2, BMP5, ZRANB3, GFRAL, OR5H6,
ZNF804A, SACK1B, RPS16P5, HSD3BP4, HMGCS2, NBPF7P, REG4, ZNF697, LINC00622, HSD3B1, CERKL, HSD3B2, HAO2, GSTA3, GSTA5, GSTA7P, GSTA1, UBE2E3, BCL2L15, PTPN22, AP4B1, RSBN1, AP4B1-AS1, HIPK1, DCLRE1B,
SYT6, PRIM2, MIR128-1, FOXG1, LINC01551, LOC100507600, MCM6, LCT, UBXN4, SYCP1, MIA2, FBXO33, LOC100288846, UGGT1, FSIP2, SEC23A, GEMIN2, TRAPPC6B, PNN, ZSWIM2, MIR5586, GSTA4, CILK1, MIR5685, FBXO9,
ELOVL5, GCM1, CHRNA1, CHN1, WIPF1, EVX2, HOXD13, C6orf141, CRISP1, DEFB133, ZC3H15, ITGAV, FAM171B, OR5K1, OR5K4, CLDND1, GPR15, OR5K2, OR5K3, CPOX, ST3GAL6-AS1, GPR155, SCRN3, CIRSR, SP9,
LINC01305, SP3, NUTM2D, LARGE1, OR5H14, OR5AC2, OR5H1, OR5H15, OR5H2, FAR2P1, MIR3679, LINC00639, ARL6, GABRR3, TMEM163, MIR942, VTCN1, TTF2, TRIM45, OLA1, CD101, PHGDH, RIOX2, KLHL31, MLIP-IT1,
LRRC1, CRYBG3, SLCO1B3, CAPZA3, PLCZ1, EFHC1, PAQR8, TRAM2, LOC730101, TMEM14A, GLI2, CLASP1, RNU4ATAC, RALB, EPB41L5, INHBB, LINC01101, TFCP2L1, TMEM185B, CFAP221, TMEM177, PTPN4, TRIM33, SIKE1, ITGA6,
EGLN3, MIR4503, SLC25A21-AS1, MIR4307, NOVA1, GCLC, ATF2, MIR933, ATP5MC3, LINC01116, MIR1246, LNPK, HOXD4, HOXD1, HOXD3, MIR10B, HAGLR, MTX2, HOXD8, HOXD9, HOXD-AS2, HOXD12, HOXD10, HOXD11, PROS1,
GPR39, SEC22B, RAPGEF4-AS1, PDK1, GOLT1B, SPX, RECQL, PYROXD1, RAPGEF4, TPRG1-AS2, YARS2, TPRG1, PKP2, CD58, ST3GAL6, TINAG, MIR320B1, CD2, MAN1A2, IFT70A, IFT70B, IGSF3, SLCO1C1, PDE3A, IL17F,
IL17A, MIR206, MIR133B, MCM3, FOXA1, POLH, DENND2C, BCAS2, PDK4, PON2, PON1, PON3, ASB4, METAP1D, DLX1, DLX2, SCFD1, COCH, G2E3, LOC100506071, HAT1, CLEC14A, SSTR1, ATP1A1, ATP1A1-AS1,
PAX9, NKX2-8, NKX2-1, FGD4, NIFK-AS1, NIFK, TSN, GRIN2B, GLYATL3, CDCA7, MAP3K20-AS1, MAP3K20, CPNE8, SATB2-AS1, MAIP1, TYW5, C2orf69, FTCDNL1, DCBLD2, PIK3C2G, PRKD1, LOC654342, DYNC1I1, MIR3654, TENT5C,
PTGFRN, MOB4, HSPD1, HSPE1-MOB4, HSPE1, COQ10B, SF3B1, IGBP1P1, LOC100506393, FRMPD2B, FAM177A1, AEBP2, LDHB, SLCO1B7, IAPP, GYS2, SLCO1A2, SLCO1B1, EAPP, MIPOL1, SLC22A15, AMPD1, NRAS, CSDE1, DNM1L,
AP4S1, STRN3, MIR624, HECTD1, DTD2, GPR33, CFL2, SPTSSA, BAZ1A, H3-5, CCDC141, MAB21L3, TTN-AS1, TTN, PRKRA, PJVK, FKBP7, PTCSC3, BRMS1L, RBM45, OSBPL6, INSM2, NFKBIA, RALGAPA1, PSMA6,
PRORP, PPP2R3C, SFTA3, MBIP, ALG10, SNX6, TMTC1, KCNJ8, OVOL1, SNX32, RNASEH2C, KAT5, FOSL1, CTSW, EFEMP2, CCDC85B, FIBP, CST6, BANF1, EIF1AD, CATSPER1, MUS81, CFL1, MMUT, WDR3,
SATB2, SEM1, STARD7-AS1, MIR3128, LOC100130691, C11orf68, DRAP1, MIR591, NFE2L2, HNRNPA3, R3HDM1, AMN1, ETFBKMT, DENND5B-AS1, PPP1R9A, AGPS, PDE11A, TJAP1, LRRC73, DLK2, MARS2, POLR1C, YIPF3, XPO5, TTBK1,
ZNF318, SLC22A7, CRIP3, ABCC10, GDAP2, RFTN2, PLEKHA5, SYT10, SEPTIN9, ARHGAP5-AS1, HEATR5A, ANKRD44, PLEKHA3, ST8SIA1, GAL, TESMIN, RUMY4, PPIAL4G, ANKRD20A12P, FADD, SRP54, CMAS, ABCC9, PKHD1, AP5B1,
RESF1, SART1, SPAG17, LINC00941, CIAO1, TMEM127, IPO8, CENPQ, GPAT2, ASTL, DUSP2, STARD7, ADRA2B, TSGA10IP, SLC25A13, LOC1720, AKAP6, DNPH1, TSPAN11, SRF, CUL9, LRRTM1, DENND5B, DDX11-AS1, DDX11,
GGT8P, PLCL1, LOC90784, ARHGAP5, ANO1, NUBPL, TPCN2, KDM3A, CHMP3, MIR4779, MRPL35, SNORD94, PTCD3, FKBP5, GAL3ST3, SF3B2, CPT1A, MRPL21, CD8A, CD8B, POLR1A, CD248, OVCH1, SLC29A2, RIN1,
B3GNT1, BRMS1, SNRNP200, PPP6R3, RNF103, CAPRIN2, LOC439994, FAHD2CP, MRPL1, SHANK2, SPMIP9, EIF2AK3, FOXI3, NPAS3, MIR3976HG, THNSL2, MIR3976, TMEM200C, SINHCAF, FLJ13224, ETNK1, C2CD5, PTK7, KLC4, BOLL,
SNRNP27, REG1A, UNC93B1, FGF4, ELMOD3, FGF3, CAPG, SH2D6, VAMP8, NCAPH, ITPRIPL1, TEKT4, LOC442028, MAL, MRPS5, IMMT, MIR4264, ANKAR, TGOLN2, MGC12916, CDRT15, KLC2, RAB1B, MIR548K, GUSBP4,
SEMA4C, COX10, ANKRD39, ANKRD23, CNNM3, CNNM4, MIR3127, MIR548AQ, FAM178B, ZNF514, ZNF2, PROM2, ST3GAL5, DNAH6, SUCLG1, FUNDC2P2, TRABD2A, OSGEPL1, CNOT6L, ORMDL1, MIR4780, SMYD1, KRCC1, FABP1, PMS1,
ASNSD1, TRIM43, ERGIC2, FAR2, SLC40A1, FAM95A, ANKRD20A8P, TGFA, LINC00526, LINC00667, AKAIN1, ZBTB14, C11orf24, EPB41L3, RPIA, MIR4436A, ANKRD36BP2, MIR4317, KMT5B, LINC01387, MXD1, ASPRV1, RETSAT, ANKRD53, CD207,
OR7E91P, TEX261, CLEC4F, FIGLA, ATP6V1B1, ZIC4, ZIC1, PLOD2, PLSCR2, PLSCR5, PLSCR4, MIR1258, PLSCR1, ARHGAP28, PTHLH, REG1CP, REG3A, OR52E8, VAX2, ALDH3B1, MIR4691, NDUFS8, TCIRG1, FER1L5, LMAN2L,
LOC284950, ATOH8, MAT2A, LOC100630918, GGCX, VAMP5, GNLY, SFTPB, TMEM150A, C2orf68, RNF181, USP39, ARID5A, KANSL3, NEURL3, MYEOV, REEP1, CTTN, EPHA6, SLC25A21, HS3ST3B1, ANAPC1P1, PACS1, TMEM151A, YIF1A,
CNIH2, MRPL11, NPAS4, KLHL42, C2orf92, ZAP70, FAHD2A, KCNIP3, PPFIA1, TMEM131, TMSB10, GMCL1, OR52E4, TRIM43B, ACTR1B, P2RY13, LINC01114, LINC01102, LOC100287010, COX5B, SESTD1, AKAP19, WDR75, CHKA, UNC50,
COA5, MGAT4A, SIAH2, LTO1, FGF19, CCND1, CNGA3, INPP4A, TXNDC9, LINC00102, CD99, CD99P1, XG, TCF7L1, CPA3, AGTR1, CPB1, ZDHHC24, CTSF, CCDC87, ACTN3, MSTN, BBS1, LRP5, SRGAP2B,
TMEM14EP, ADD2, CDRT7, LINC02877, KCMF1, C12orf71, GPR87, GPR171, COL3A1, MIR3606, MIR1245A, MIR1245B, P2RY14, PCYOX1, SNRPG, TIMCC, TIA1, P2RY12, IGSF10, MIR5186, CTNNA2, CCDC91, L3MBTL4, NOX5, ANXA4,
WWTR1-AS1, ERICH6, HPGD, AFF3, MIR4276, TMEM72, ADAM29, ASMT, AKAP17A, C2orf15, LIPT1, MITD1, MRPL30, CRACDL, TSGA10, ETV6, MBNL1-AS1, FAHD2B, AADACL2, ZBED1, DHRSX, IGHMBP2, CXCL12, MRPS35, REP15,
RBM4B, MANSC4, SPTBN2, VWA3B, ARHGEF26, CEP44, PCBP1, FBXO8, PELI3, MED21, AADACP1, CLRN1, CLRN1-AS1, PCBP1-AS1, DPP3, DIRC1, MIR3129, ACTR3BP2, FAM133DP, GYG1, PFN2, LOC646903, MIR920, RNF13, WWTR1,
TM4SF4, DHX36, ANKUB1, COMMD2, GTPBP6, PLCXD1, GPR149, P2RY1, LINC00685, ZNF22-AS1, DEPP1, RASSF4, ZNF22, RAP2B, GLRA3, LYG2, EIF5B, TM4SF1, LYG1, LOC100130539, RBM14-RBM4, RBM4, CCS, RBM14, HNRNPA3P1,
TM4SF18, ZNF485, ZNF32-AS3, ZNF32-AS2, ZNF32-AS1, ZNF32, RFX8, CREG2, HLTF, HLTF-AS1, RCE1, LRFN4, HPS3, TOP6BL, ARHGEF26-AS1, NBPF9, C2orf42, TM7SF3, SERP1, EIF2A, AADAC, MME, MED12L, MBNL1, CASD1,
REV1, FGFR1OP2, INTS13, CP, IL3RA, CSF2RA, MIR3690, CRLF2, ASMTL-AS1, SLC25A6, PPP2R3B, LINC00840, LINC00619, PEG10, SUCNR1, IL1R1, SPATA4, SPCS3, SGCE, MLIP, MRGPRD, DERA, PPFIBP1, BMAL2, FAM157A,
RSU1P2, SYT12, BCYRN1, LINC01816, COL5A2, TSC22D2, LOC100507537, BHLHE41, LINC00841, SLC33A1, LINC00477, ASMTL, P2RY8, SHOX, IL1R2, SELENOT, ASB5, WDR17, LOC440028, ZNF487, AGA, ZNF239, SHOX2, RSRC1, KCNAB1-AS2,
TMEM182, SLC67A2, IL36R, SSR3, CSGALNACT2, ZC3H12C, FXYD4, RASGEF1A, KCNAB1-AS1, HNRNPF, RTP1, C11orf86, NEIL3, TRIM59, RDX, MRGPRF, GMPS, LOC643923, STK38L, C11orf87, PLCH1, KCNAB1, MIR561, OTOL1, POGLUT3,
TRA2B, SSPN, RTP4, DGKG, SMCO2, NAGK, ACAT1, ST6GAL1, CUL5, DDX10, IGF2BP2-AS1, SCAND3, ITPR2, RPL39L, MIR5100, MASP1, SBF2-AS1, BMS1, SLC9A2, ELMOD1, IL33R, VEGFC, MFSD1, RARRES1, LXN,
GFM1, SLC9A4, IL18RAP, MIR4772, SWAP70, SST, RTP2, EIF5, SNORA28, TIPARP-AS1, TIPARP, MLF1, MIR3919, IQCJ, LINC00839, ZNF37BP, MAP4K4, RHOD, PC, KPNA4, SCARNA7, C3orf80, IFT80, MIR15B, MIR16-2,
SMC4, ARL14, LOC253573, ADIPOQ-AS1, ALKBH8, SPTSSB, B3GALNT1, SLN, PPM1L, LINC00605, TNFAIP2, EXOC3L4, RASSF8-AS1, LOC100499194, SOX5, ETV5, GPX5, NMRAL2P, NPAT, ATM, BCL6, LOC100131635, PRSS16, H4C9, LOC100270746,
H2BC11, H2BC12, H2AC12, H2AC11, MIR3143, IGF2BP2, MAP3K13, EXPH5, TRIM27, LOC401242, OR2B3, LOC100129636, ZNF311, OR2W1, OR2J3, PA2G4P4, LINC00886, LOC285074, IL18R1, ZNF33B, SLC66A1LP, PTX3, IL12A, FAM138B, DNAJB11,
LINC00240, AHSG, FETUB, MIR3074, MIR24-1, MIR27B, MIR23B, FAM86C2P, ADIPOQ, SNORD2, KNG1, RAB39A, NMD3, RASSF8, LMNTD1, LINC01191, SENP2, NAALADL2-AS3, ZSCAN23, GPX6, SDK1, TMEM41A, EHHADH-AS1, LIPH, EHHADH,
TMEM72-AS1, SCHIP1, IQCJ-SCHIP1, OR14J1, CCNL1, LINC00881, LINC00880, VEPH1, FCGR1CP, GUSBP2, CRYGS, TBCCD1, FANCC, SNORA81, SNORA4, SNORA63, MIR1248, GULP1, MIR4302, C11orf65, MIR4782, ACTR3, SLC35F5, ZKSCAN4, ZSCAN26,
NKAPL, ZSCAN9, TOB2P1, MISO1, ZSCAN12, PGBD1, FOXD4L1, DVL3, ABCF3, AP2M1, EIF2B5, HTR3E, ABCC5-AS1, HTR3D, ABCC5, PARL, MAP6D1, POM121L2, VN1R10P, ZNF391, ZNF204P, LPP-AS2, FLJ42393, OR2J2, LINC02909,
LEKR1, NUDT8, GUCY1A2, STAMBP, C2orf78, DUSP11, ACTG2, TPRKB, WASH2P, DDX11L2, ALG3, VWA5B2, MIR1224, CAMK2N2, EPHB3, DGUOK, ECE2, MAGEF1, MTHFD2, TET3, MOB1A, BOLA3-DT, BOLA3, VPS8, RAB11FIP5,
EGR4, RFC4, EIF4A2, TACR1, SSH3, ANKRD13D, GRK2, SBF2, SNORD66, CHRD, THPO, CLCN2, FAM131A, POLR2H, GPM6A, HK2, SEMA4F, RABL2A, ZKSCAN3, ZSCAN31, KLHL24, C3orf70, RET, MGAT5, HTR3C,
MCCC1, DCUN1D1, ATP11B, PEX5L, POLE4, LBX2, PCGF1, TLX2, LBX2-AS1, WBP1, MOGS, TTC31, CCDC142, MRPL53, DQX1, INO80B-WBP1, C2orf81, WDR54, INO80B, RTKN, TBX10, ALDH3B2, EMX1, ECT2, ACY3,
SPATA16, DOK1, M1AP, LAMP3, NCEH1, TNFRSF21, B3GNT5, DYSF, ZNF638, MIR4789, CCT7, FBXO41, SPR, KLHL6, POLD4, KDM2A, CYTOR, PSMD2, EIF4G1, ZNF165, ZSCAN12P1, ZKSCAN8, ZSCAN16, MIR5000, SMYD5,
NOTO, PRADC1, ZNF184, H4C11, H3C10, LOC100131289, H2BC13, H2BC14, H2AC13, H2AC14, H4C12, H2BC15, H2AC15, OPN5, ADGRF4, SULT1E1, CSN2, CSN1S1, CARNS1, PPP1CA, TBC1D10C, SERPINI2, HTN1, HTN3, STATH,
CSN1S2AP, MIR4449, SNORA26, DANCR, ERVMER34-1, CD2AP, AUP1, LOXL3, HTRA2, RUFY3, YEATS2, USP13, MRPL47, NDUFB5, ACTL6A, TTC14, CCDC39, SLITRK3, SLC4A5, DCTN1, DCTN1-AS1, BCAT1, PILRA, SMR3B, SPACDR,
MEPCE, PPP1R35, TSC22D4, NYAP1, ZCWPW1, SGCB, TMEM212, CYP26B1, LRRC66, LINC01618, AOPEP, GHSR, RASL11B, TNFSF10, SFXN5, PLD1, CLCF1, LOC100130987, OR2B6, H1-5, H2AC16, H4C13, H3C11, LPP, ZNG1B,
SULT1B1, ADGRF2P, UGT2A1, MFN1, GNB4, ZNF639, UGT2A2, GPR152, RPS6KB2, PTPRCAP, CORO1B, RAD9A, PDCD10, ZBBX, CSN1S2BP, PRR27, UGT2B4, ADGRF1, ALMS1, FDCSP, ODAM, CSN3, OPRPN, EVA1A, AMTN,
CABS1, UTP3, JCHAIN, ENAM, PYDC2, DOC2GP, GMNC, LOC441025, NAT8, SPATA18, PARM1, DCUN1D4, GRSF1, MPHOSPH10, PAIP2B, SNHG33, MCF2L2, HRG, RPL22L1, EIF5A2, PTCHD4, KCNMB3, LRRC77P, H3C12, H2BC17,
OR2B2, H2AC17, USP46, UTS2B, DNAJC19, FXR1, FLJ46066, CDK2AP2, TMEM134, CABP2, CABP4, AIP, PITPNM1, WDR49, SLC35F2, DCK, MUC7, GC, SOX2, SOX2-OT, LSG1, FAM43A, AMBN, SMR3A, MIR551B,
DNAI7, ETFRF1, NDUFV1, GSTP1, BCHE, BTC, OSTN, IRAG2, MIR569, CCDC50, SERPINI1, GOLIM4, CXCL2, KRAS, LINC01192, ZMAT3, PPIAL4E, TMEM207, MOB1B, CLDN1, EPGN, CLDN16, ATP13A3-DT, GCFC2, ATP13A3,
GP5, CPN2, LRRC15, LINC00887, LOC100507391, HES1, PAX8, SNAR-I, ANKRD36B, SLC2A2, TNIK, ANKS6, LOC645166, NPFFR2, UGT2A3, TBL1XR1, COX18, MGC2889, PLAAT1, ATP13A5, LINC01014, LOC441666, BIN1

Low copy number (1050):
WDR4, SNX30, ZNF30, INIP, LINC00544, GPR37, OPRM1, KATNAL2, CCND2, KIAA1958, HSDL2, BICD1, CLASP2, ERCC6L2, TMEM41B, PRSS3P2, LOC100507346, NCAM2, DONSON, CTAGE15, SON, VCF2, PAGE2, PAGE5, USP51,
MAGEH1, MIR4536-1, PAGE3, CRYZL1, UVRAG, LINC02693, CABIN1, TMX3, GART, TCAF1, LOC154761, ALAS2, PAGE2B, UBQLN2, FOXR2, ATP5PO, SLC5A3, MRPS6, LINC00310, TCAF2, SMIM11, KCNE2, EPHA1-AS1, CYP2A7, DSCAM,
IL10RB-DT, DNAJC28, IFNAR2, IFNAR1, LINC01548, IL10RB, PTCH1, IFNGR2, TSR2, GNL3L, ITIH6, FGD1, WNK3, FAM120C, TRO, PFKFB1, SNORA11, MAGED2, RIBC1, MIRLET7F2, MIR98, HSD17B10, HUWE1, SMC1A, MTRNR2L10,
KLF8, RRAGB, RBM10, NDUFB11, UBA1, INE1, USP11, CDK16, LINC00649, CYP4F2, OLIG1, TMEM50B, CTSO, FOXD4L5, SSX5, SSX3, APEX2, TSPYL2, GPR173, SPIN3, UQCRBP1, LINC01545, RGN, SNORA11C, ARAF,
JADE3, CFP, ELK1, OLIG2, CLIC6, SMG1P3, LOC100190986, NPIPB3, HMGN1, BRWD1-AS1, CARMIL1, MAGED1, SSX7, GSPT2, SPANXN5, XAGE5, SSX8P, XAGE3, ZIM2, PEG3-AS1, PEG3, MIMT1, SLC38A5, FTSJ1, EBP,
PORCN, KDM5C, RP2, ZNF157, TIMP1, ZNF674-AS1, MIR221, UXT, UXT-AS1, MIR222, MIR4769, ZNF41, SYN1, ZNF674, ZNF182, PAXBP1-AS1, EPCIP, SYNJ1, CFAP298, LINC00160, SH3BGR, B3GALT5-AS1, LOC100131496, NCOA3, MAGEB2,
MAGEB3, MAGEB1, MAGEB4, TASL, LYPD6B, TFF1, GAGE5, GAGE4, GAGE13, GAGE8, FOXP3, PPP1R3F, GAGE7, GAGE12I, GAGE12J, GAGE12F, GAGE2D, GAGE2E, GAGE2A, GAGE2B, GAGE2C, GAGE12C, GAGE1, GAGE6, WDR13,
CCDC22, TBC1D25, GAGE12H, GAGE12B, GAGE12D, GAGE12E, GAGE12G, RBM3, CACNA1F, IQSEC2, CYP2A6, TFF2, TMPRSS3, CXXC1P1, CHST7, RSPH1, GET1, B3GALT5, IGSF5, MIR4760, LINC00159, PAXBP1, EPCIP-AS1, TCP10L, MIS18A,
EVA1C, SNORA80A, URB1-DT, LINC01547, SUMO3, KRTAP10-3, KRTAP10-2, KRTAP10-1, TSPEAR-AS2, LRRC3, LRRC3-DT, KRTAP10-6, KRTAP10-5, KRTAP10-4, CFAP410, MIR548AE2, KRTAP10-8, KRTAP12-1, KRTAP12-2, KRTAP12-3, KRTAP12-4, KRTAP10-9, KRTAP10-11, KRTAP10-10, SLC7A5P2,
CBR1, SETD4, LCA5L, CHAF1B, MORC3, CBR3, NR0B1, LINC00114, PKNOX1, NDUFV3, MIR3616, PSMG1, U2AF1, BRWD1, ZMYND8, RIMS4, TFF3, ZNF749, ZNF17, VN1R1, MIR502, MIR188, MIR501, MIR532, MIR362,
CCNB3, MIR500A, MIR500B, MIR660, NUDT11, BMP15, GK, TAB3, FTHL17, AURKC, ZNF805, SYP, GPKOW, WDR45, PLP2, PQBP1, PRICKLE3, TIMM17B, ERAS, PIM2, SLC35A2, PCSK1N, GATA1, MAGIX, GLOD5,
WAS, SUV39H1, SSX1, ZNF460, KRABD4, SLC9A7, SLC2A10, TP53RK, LINC00323, PLAC4, MIR3197, DSCAM-IT1, UBE2G2, FOXD4L3, DSCAM-AS1, ZNG1E, BACE2, PICSAR, LINC00163, MRAP, URB1, MIR4754, ZNF497, A1BG-AS1, A1BG,
ZNF837, PFKL, AIRE, ICOSLG, PWP2, GATD3, SLC35H1, CDH22, ZNF334, ZNF663P, OCSTAMP, ELMO2, MKRN7P, SLC12A5, NCOA5, CD40, SIM2, DSCR8, DSCR4, DSCR10, ZSCAN22, CBS, ZNF295-AS1, ZBTB21, ZNF304,
TRAPPC2B, ZNF547, ZNF543, ZNF548, DGKK, AKAP4, NUDT10, USP27X-DT, USP27X, ZNF772, UMODL1-AS1, MIR802, ITSN1, H2AP, ZIM3, DUXA, ZNF264, PRAF2, HDAC6, TFE3, CCDC120, GRIPAP1, KCND1, OTUD5, ZNF81,
ZNF416, ZIK1, ZNF134, ZNF530, ZNF550, ZNF586, ZNF549, FKBP1AP1, ZNF776, LOC100129027, SOD1, SCAF4, ZNF324B, ZNF446, SLC27A5, DOCK1, ITGB2, ITGB2-AS1, PCP4, RIPK4, SLX9, LINC00111, MX2, RRP1, LOC284837,
CSTB, RRP1B, PDXK, DNMT3L, ZNF256, SSR4P1, RPS5, RCAN1, LINC01426, LOC646862, ZNF584, WFDC12, WFDC5, KCNS1, YWHAB, STK4, PI3, WFDC9, WFDC10A, WFDC11, SEMG2, WFDC6, SPINT3, EPPIN, EPPIN-WFDC6,
WFDC10B, WFDC13, SLPI, RBPJL, SYS1, SDC4, TP53TG5, ETS2, SULF2, KRTAP19-8, UBE2C, TNNC2, FAM47C, PAGE1, PAGE4, DYNLT3, XK, CYBB, FAM47B, NDP, PIGP, PPP1R2C, USP29, MPC1L, MED14,
ATP6AP2, CXorf38, MID1IP1, LOC100132352, SLC13A3, FUNDC1, CRYAA, ZNF8, ZNF211, ZSCAN4, ZNF773, ZNF671, SPATC1L, FTCD, PCBP3, COL6A1, COL6A2, PLTP, CTSA, PCIF1, MMP9, SNX21, GLIDR, ZNF324, ZNF274,
DSCR9, POFUT2, LOC642852, LINC00479, LINC00189, KRTAP10-7, COL18A1-AS2, AGPAT3, STK4-DT, PABPC1L, SEMG1, WFDC2, PIGT, MATN4, SLC37A1, TMEM38B, KRTAP11-1, KRTAP21-3, KRTAP21-2, KRTAP21-1, KRTAP7-1, GRIK1-AS1, MAGEB16, ANKRD20A4P, RPGR,
MAOB, MAOA, NYX, PHF8, GPR34, DIPK2B, ZNF544, KCNE1, PRRG1, ZNF154, ZNF551, ZNF587, ZNF552, MCM3AP-AS1, LSS, WFDC3, DNTTIP1, HUNK, ZSWIM1, SPATA25, NEURL2, ZSWIM3, ACOT8, ZNF335, KRTAP10-12,
LINC00113, VPS26C, TTC3, MX1, LINC00112, LTN1, ZSCAN1, C19orf18, LOC100128398, TRAPPC10, TRPM2, SIK1, TOMM34, LOC100133286, KCNJ15, KRTAP8-1, CFAP47, OTC, TMEM47, FAM47A, RIPPLY3, DDX3X, LOC100132831, GPR82, ZNF418,
ZNF587B, MCM3AP, ZBTB45, USP9X, RUNX1-IT1, USP16, CCT8, MAP3K7CL, RWDD2B, PTTG1IP, BACH1, LINC00313, ZNF606, DBNDD2, ZNF419, KRTAP20-4, KRTAP6-3, KRTAP20-1, KRTAP22-1, KRTAP22-2, KRTAP6-2, KRTAP6-1, KRTAP20-3, KRTAP20-2, KRTAP13-4,
KRTAP13-3, KRTAP15-1, KRTAP13-1, MIR4327, KRTAP13-2, KRTAP27-1, KRTAP23-1, KRTAP26-1, CLDN17, CYYR1, ZNF814, ZNF417, TSPAN7, YBEY, DIP2A-IT1, LINC00314, ADAMTS1, ABCG1, ZNF329, KCNJ6, ZNF135, HEMK2, LINC00319, LINC00161, SYS1-DBNDD2,
ZSCAN18, KRTAP24-1, KRTAP25-1, LINC00307, CLDN8, KRTAP19-7, KRTAP19-2, KRTAP19-3, KRTAP19-1, KRTAP19-6, KRTAP19-4, KRTAP19-5, ADAMTS5, MIR4759, LANCL3, MIR155, LINC00515, C21orf58, PCNT, PRDM15, DUSP21, ATP5PF, GABPA, UMODL1, FAM3B,
ADARB1, COL18A1-AS1, MRPL39, DYRK1A, FBXW4P1, LINC01281, LINC00158, MIR155HG, JAM2, UBASH3A, S100B, SLC19A1, CHCHD10, C22orf15, MMP11, VPREB3, ZNF70, FLJ31662, UGT8, DRICH1, MIR577, DOP1B, CNN3, ABCD3, MIR548F5,
CES5AP1, ZDHHC8BP, CLCN5, LOC440896, EFHC2, OTOAP1, SPINT4, CIMAP1B, TRIM28, RGL4, RWDD3, ARHGAP29, LOC729970, TLCD4, F3, C1orf146, BTBD8, EPHX4, RSPH14, GNAZ, CASK, CLDN5, LINC00895, ODF2L, CLCA1,
ZNHIT6, DERL3, GFI1, MIR760, GCLM, ASB17, LHX8, ACADM, LOC100129046, GAR1, LINC01364, LMO4, LINC01140, PPM1F, TOP3B, OSTC, PIGK, PDE9A, CHMP2A, PTBP2, NFXL1, MIPEPP3, IGLL1, WFDC8, NIPAL1,
GP1BB, SEPTIN5, SEPT5-GP1BB, GUSBP11, SERPIND1, LRRC74BNL, DNTTIP2, P2RX6, UBE2M, HSP90B3P, CDC7, IFI44, SSX6P, ZNF630, ZNF326, GEMIN8P4, RRH, PPP3CA-DT, BCOR, POM121L4P, PEX26, TUBA8, UFD1, SH3GLB1, UCHL1,
CCN1, P2RX6P, SLC7A4, MIR137, MIR2682, ETNPPL, LRRC8C-DT, LRRC8B, LRRC8C, HLCS, DNAJB4, NSUN7, GIPC2, SNORD45A, SNORD45C, MSH4, CLCA3P, FNBP1L, SPP1, CFI, HENMT1, DCAF4L1, SLC30A9, COMMD8, SGMS2,
CYP2U1, NPNT, HERC5, HERC6, PYURF, PIGY, SLC35A3, SHISA3, PDS5A, LOC401127, GNAT2, MIR197, RPL34, LIAS, MIR5698, UGDH, YPEL1, ZZZ3, CNGA1, PHOX2B, PITX2, CISD2, ENPEP, TBX1, GBP1P1,
AIMP1, SNAP29, RABGGTB, SNORD45B, NAP1L5, FAM13A-AS1, CRKL, RPAP2, GBP7, IFI44L, VCAM1, GPSM2, CHRNA9, BMS1P20, PLPPR4, SLC39A8, MIR4802, LRIT3, EEIG2, SEC24B-AS1, LOC339622, C22orf39, MRPL40, TMEM191A, MIR301B,
MIR130B, GTF2B, CELSR2, PSRC1, SARS1, MYBPHL, CLCA2, LEF1-AS1, LRRC74B, FUBP1, NEXN, MIR137HG, GPR61, SYPL2, CYB561D1, ATXN7L2, GNAI3, DGCR6L, MIR1286, PSMA5, RTN4R, PKD2, GUF1, YIPF7, GNG5,
RPF1, UOX, SCARNA2, TMEM167B, ALOX5AP, PRPF38B, KLHL22, AMPD2, TMEM33, SELENOF, SLC71A1, TAF13, HSP90AB3P, ANKRD62P1-PARP4P3, CORIN, AIFM3, HADH, SPATA42, TSSK2, ESS2, TMPRSS2, BDH2, BARHL2, WDR19, RPL9,
DR1, RFC1, USP33, ZNG1F, FOXD4L6, SLC44A3, ZNF644, BEND4, GIMD1, MIR4761, MIR553, GLMN, DPYD-AS1, LRRC39, THAP7-AS1, FAM241A, TIFA, AP1AR, NUTM2G, TRMT13, PPM1K, GBP2, GBP1, GPR88, GBP5,
LINC01349, LOC344967, GRIK1-AS2, MIR1243, NUDT4B, LOC100131564, RBMXL1, PKN2, ZNF74, ARSJ, PTTG2, EXTL2, MIR648, FLJ41941, LOC729987, SORT1, CENPE, AMIGO1, GPRIN3, MIR4423, TIGD2, GNPDA2, APP, IBSP, SSX2IP,
SAMD13, DNASE2B, MCOLN3, PLA2G12A, CASP6, CFAP276, ELAPOR1, FNDC7, INTS12, HIC2, KLF3-AS1, HS2ST1, ATP10D, PAPSS1, ST6GALNAC5, PLPPR5, HFM1, DMP1, DGCR11, GSC2, ANKRD13C-DT, OCIAD2, NUDT9, CTH, GSTM3,
EPS8L3, VAV3-AS1, NEUROG2, KLHL5, KLB, PRMT6, RNU5D-1, RNU5E-1, BRDT, HERC3, GBP6, GSTM5, HSD17B11, SLC9B2, SLC9B1, MZF1, RTCA, DBT, RNPC3, TLE4, GBP4, GABRA4, PGM5P2, ERICH3, RHOH,
SMIM14, GABRG1, UGDH-AS1, RAB36, SEC24B, MIR302D, MIR302A, MIR302B, MIR302C, MIR367, LARP7, NKX6-1, CECR2, ATP6V1E1, KYAT3, MED15, MIR4801, SDF2L1, TTLL7, CDC45, PGM2, MANBA, TMED5, CCDC18, SNORD21,
RPL5, SNORA66, TAFA3, RHOC, MOV10, PPM1J, CAPZA1, AKR7A2P1, SLC16A1, LOC646626, BCL10, C1orf52, TACR3, TLR6, MIR574, FAM114A1, MCOLN2, MEPE, DGCR5, MIR3198-1, WDFY3-AS2, SCARF2, FRRS1, CECR3, KLF3,
TLR10, RELL1, THAP7, LZTR1, GABRA2, DSPP, SRSF11, HSFY1P1, PALMD, DDAH1, ACTG1P4, SPARCL1, DPH5, VPREB1, AMY2B, PRMT2, KLHL8, HSD17B13, CXXC4, LOC100131691, ANKRD13C, LOC643441, FPGT, LRRC8D, CDC14A,
SLC10A4, COMT, SLC30A7, LOC284865, LINC00896, DNAJA1P5, PTGFR, SNX7, ADGRL4, ZGRF1, MIR186, COX7B2, MIR185, ZRANB2, CDS1, APBB2, MIR4256, MICAL3, MIGA1, NFKB1, PIN1P1, CTTNBP2NL, SYDE2, MTF2, TLR1,
HDHD5-AS1, TMEM121B, UBL4B, ALX3, BID, CEP78, ZRANB2-DT, CSF1, EVI5, PSAT1, VPS13A-AS1, CTBS, S1PR1, RFK, RPSAP9, MIR548AU, PCA3, FOXB2, GSTCD, LRRC40, SNCA-AS1, MMRN1, DIPK1A, ADA2, MIR5705
